Organism: Mus musculus
Source: Gene Ontology annotations
Aspect: biological process
Evidence codes: IEA electronic annotation; ISO sequence orthology; ISS sequence or structural similarity

Genes annotated directly (1):
- Ccsap (centriole, cilia and spindle associated protein): involved in, ISS; IEA; ISO

GO term: mitotic spindle microtubule depolymerization
The removal of tubulin heterodimers from one or both ends of a microtubule that is part of the mitotic spindle.
Identifier: GO:1990755
Synonyms: mitotic spindle microtubule depolymerisation
Parent terms: is a microtubule depolymerization
